GO term: netrin receptor activity
Species: Caenorhabditis elegans
Database: Gene Ontology annotations
Description: Combining with a netrin signal and transmitting the signal from one side of the membrane to the other to initiate a change in cell activity.
Identifier: GO:0005042
Parent terms: is a transmembrane signaling receptor activity
Aspect: molecular function
Evidence codes: IBA biological aspect of ancestor; IEA electronic annotation; IMP mutant phenotype; ISS sequence or structural similarity

Genes annotated directly (2):
- unc-40 (Netrin receptor unc-40): enables, IMP PMID:25371370; ISS PMID:8861903
- unc-5 (Netrin receptor unc-5): enables, IMP PMID:25371370; IEA; ISS; IBA
